Organism: Mus musculus
Source: miEAA, miRWalk Pathways mature

microRNAs (67):
- mmu-miR-134-5p
- mmu-miR-20b-5p
- mmu-miR-122-5p
- mmu-miR-26a-5p
- mmu-miR-223-3p
- mmu-miR-199a-5p
- mmu-miR-27b-3p
- mmu-miR-9-5p
- mmu-miR-31-5p
- mmu-miR-15a-5p
- mmu-miR-190a-5p
- mmu-miR-145a-5p
- mmu-miR-297a-5p
- mmu-miR-136-5p
- mmu-miR-17-5p
- mmu-miR-140-5p
- mmu-miR-142a-3p
- mmu-miR-30e-5p
- mmu-miR-362-5p
- mmu-miR-20a-5p
- mmu-miR-139-5p
- mmu-miR-124-3p
- mmu-miR-93-5p
- mmu-miR-106a-5p
- mmu-miR-298-5p
- mmu-miR-101a-3p
- mmu-miR-149-5p
- mmu-miR-107-3p
- mmu-miR-340-5p
- mmu-miR-346-5p
- mmu-miR-27a-3p
- mmu-mir-483
- mmu-miR-206-3p
- mmu-miR-448-3p
- mmu-miR-34a-5p
- mmu-miR-23b-3p
- mmu-miR-758-3p
- mmu-miR-696
- mmu-miR-146a-5p
- mmu-let-7b-5p
- mmu-miR-375-3p
- mmu-miR-467b-5p
- mmu-miR-125b-5p
- mmu-miR-433-3p
- mmu-miR-23a-3p
- mmu-miR-466h-5p
- mmu-miR-486a-5p
- mmu-miR-324-3p
- mmu-miR-155-5p
- mmu-miR-33-5p
- mmu-miR-106b-5p
- mmu-miR-200a-3p
- mmu-miR-1a-3p
- mmu-miR-96-5p
- mmu-miR-181a-5p
- mmu-miR-141-3p
- mmu-miR-541-5p
- mmu-miR-483-5p
- mmu-miR-103-3p
- mmu-miR-425-5p
- mmu-miR-301b-3p
- mmu-miR-7b-5p
- mmu-miR-19b-3p
- mmu-miR-184-3p
- mmu-miR-335-5p
- mmu-miR-351-5p
- mmu-miR-24-3p

microRNA set: WP447 Adipogenesis
